Organism: Danio rerio
Source: Alliance of Genome Resources disease annotations
Evidence codes: IEA electronic annotation

Associated genes (1):
- diaph2 (diaphanous related formin 2): implicated via orthology, IEA based on DIAPH2 (Hsa)

Disease: primary ovarian insufficiency 2A
A primary ovarian insufficiency that has material basis in mutation in the DIAPH2 gene on chromosome Xq22.
Identifier: DOID:0080858
Synonyms: DIAPH2-RELATED CONDITION; POF2A; premature ovarian failure 2A
Parent terms: is a X-linked dominant disease; is a primary ovarian insufficiency
